Transcription factor: ZNF677 (zinc finger protein 677)
Species: Homo sapiens
Database: ChEA3 tissue library, all tissues
Content: genes co-expressed with the factor in samples of this tissue

Co-expressed genes (300):
GALR1, TUBA1A, ZBTB8B, SSBP2, SRGAP3, DRAXIN, MAP1B, RP11-307A17.2, TCF23, ZNF738, RPAIN, ZNF382, ZNF713, TRIM73, ZNF793, C4orf36, CCDC27, SRP14, CFAP97D1, ZNF626, NREP, FZD3, PCDHA4, ZBTB8A, HCAR1,
ZNF726, CA5A, IFT22, WSB1, MAGI2, ZFP14, CTC-281F24.3, GSTA4, ZNF674, DZANK1, FAM227A, MGAT4C, CFAP92, OLA1P3, LINC02210, CTD-2521M24.4, RP5-1000K24.2, IFT81, ZNF532, ATAT1, RP11-153M7.3, PAAF1, FAM229B, AL354828.2, FAM221A,
ZNF99, ACBD7, ZBTB25, ZNF8, ZNF714, MORN3, OLA1P2, FXYD6, MRPL42, SKP1, SOX2, FBXL20, FAM161A, SERF1A, MAP3K13, ZDHHC15, C1orf167, CCDC30, MLLT11, GSG1, C2orf81, RCN2, RO60, ZNF891, H3-3B,
C17orf75, GNRHR2, USHBP1, IMMP1L, C12orf76, LYRM2, TMSB15A, HINFP, ZNF527, SAG, PKD1L2, GUSBP2, MCF2L2, STMN1, AC012454.4, ATP1A4, CCDC150, CATSPERG, PGM5P2, RNFT2, SPAG16, C12orf60, AMD1P4, AC156455.2, RP11-566K19.12,
ZNF774, ZNF431, HERC2P5, C2orf92, RND2, ORC4, HDIP1, LCTL, KLHL7, AC016712.1, HTN1, PGAP1, AC129778.2, ZNF470, MORF4L1, RUFY2, ZNF347, LRTOMT, MAGED4B, FBXO36, GLB1L3, RP11-123M21.2, ZNF785, AP006285.1, AP006285.2,
ZNF506, BEX1, JAKMIP2, TMEM67, SMIM8, LRIG2, CRYZL1, CCDC122, ENAH, CPT1C, HERC2P8, GPR137C, CCDC90B, TSLIG3C, IZUMO2, CYP27C1, DDX50P1, P2RX5-TAX1BP3, C9orf85, TUBB2B, CRPPA, AC110926.4, NPFFR1, GYG2P1, DET1,
C6orf141, HES1, ZNF462, RP11-209M4.1, SPINK9, HSPA4L, PDE6A, KLF2P2, ZC2HC1A, TMEM213, OR7D2, YWHAQP5, TRAPPC2, AL365202.1, BNIP3P37, PTBP2, SETBP1, CRMP1, ATRX, ARHGAP28, CCNB3P1, XKR4, CABP4, TMEM68, RP11-74M13.4,
FNBP1L, MORN4, ZNF519, PYGO1, VWA5B1, ZNF665, TMEM169, STRC, ASB3, DNAJC18, NCMAP, BTF3L4, ZNF814, RUNX1T1, CXADR, ARMCX4, RP11-15G8.1, ARL3, RP11-77H9.1, PTPRD, LRCH3, FOXL2NB, RP11-586D19.1, HUNK, RP11-111M22.2,
CSRP2, GNG4, INTU, ODAPH, HSCB, AS3MT, CEP112, KIR3DX1, NOVA1, TAF1L, XPNPEP3, SRP9, DDX25, ZNF556, SPC25, CDKL5, ZNF283, SVBP, OPRD1, ZNF716, ADRA1A, RP11-270M14.1, GTF2IP7, TMEM266, WDR54,
PCYT1B, ZNF667, RFX3, LRRC49, ZNF273, ZNF542P, CD200, KCTD19, BEX3, SANBR, GFOD2, TUBAP2, DLEU1, SKIDA1, FGD4, C18orf32, SCRG1, DISP2, RP11-455G16.1, SLC26A8, IDO2, ELAVL4, ZNF419, ZNF286B, PRLHR,
PLEKHD1, MAP2, ZNHIT3, MSANTD3-TMEFF1, ADAMTSL3, SPRYD4, KLHL28, CEACAM22P, RSPH3, TRMT10B, KLHL33, ZNF483, SDCCAG8, PFN2, CTD-2554C21.2, ZNF19, ZNF544, GTF2IRD2, CHRNA7, CNTNAP2, SOX11, THAP6, EFCAB11, PABIR3, MARCHF6,
RUFY3, PCDHB13, ZFHX4, AC010287.1, PTGES3L, ZNF226, SCAI, SPATA6L, SUMO2, FEZ1, RP11-471G13.2, ZNF829, ZKSCAN3, KCNA7, KNOP1, CBX5, PAFAH1B3, PIP5KL1, TCTN2, KIF3A, PGBD4, DYNC2LI1, RP5-961K14.2, GRK4, SLC9A4
